Disease: sitosterolemia
Species: Homo sapiens
Database: GenCC gene-disease validity submissions
Identifier: MONDO:0008863

Genes (2):
- ABCG5 (ATP binding cassette subfamily G member 5): definitive (autosomal recessive, ClinGen) PMID:11099417 PMID:11138003; supportive (autosomal recessive, Orphanet) PMID:11138003 PMID:23556150
- ABCG8 (ATP binding cassette subfamily G member 8): definitive (autosomal recessive, ClinGen) PMID:11099417 PMID:12208867; definitive (autosomal recessive, Illumina) PMID:11099417 PMID:11452359; supportive (autosomal recessive, Orphanet) PMID:11099417 PMID:23556150
